Oropharynx (excludes nasopharynx)
Homo sapiens, Enrichr library DisGeNET

Set type: genes associated with a disease
Resource: https://www.disgenet.org

Genes (20):
- ERCC5 (ERCC excision repair 5, endonuclease)
- SERPING1 (serpin family G member 1)
- NEIL1 (nei like DNA glycosylase 1)
- TRPA1 (transient receptor potential cation channel subfamily A member 1)
- FGFR4 (fibroblast growth factor receptor 4)
- TNF (tumor necrosis factor)
- NPC1 (NPC intracellular cholesterol transporter 1)
- BCL2 (BCL2 apoptosis regulator)
- SLC25A20 (solute carrier family 25 member 20)
- TRPV1 (transient receptor potential cation channel subfamily V member 1)
- MAGEA1 (MAGE family member A1)
- RAPH1 (Ras association (RalGDS/AF-6) and pleckstrin homology domains 1)
- MAGED4B (MAGE family member D4B)
- CDKN2A (cyclin dependent kinase inhibitor 2A)
- NEIL2 (nei like DNA glycosylase 2)
- LRP5 (LDL receptor related protein 5)
- MAGED4 (MAGE family member D4)
- MMP1 (matrix metallopeptidase 1)
- CDKN1A (cyclin dependent kinase inhibitor 1A)
- TP53 (tumor protein p53)
